Pathway: BIOCARTA_NEUTROPHIL_PATHWAY
Species: Rattus norvegicus
Database: MSigDB C2, Enrichment Map gene sets
Note: members projected from human orthologs

Genes (7):
- Itgal (integrin subunit alpha L)
- Itgb2 (integrin subunit beta 2)
- Icam1 (intercellular adhesion molecule 1)
- Sell (selectin L)
- Itgam (integrin subunit alpha M)
- Sele (selectin E)
- Cd44 (CD44 molecule)
